Organism: Homo sapiens
Source: Enrichr library DisGeNET
Set type: genes associated with a disease
Resource: https://www.disgenet.org

Genes (838):
ABCA4, ABCB1, ACACA, ACE, ACOD1, ACP3, ACTB, AD12, ADAM17, ADH1B, AFM, AFP, AGMAT, AGO1, AGO2, AGT, AICDA, AIMP1, AIP, AKT1, ALB, ALDH2, ALDH3A2, ALK, ALOX5,
ANGPT2, ANXA1, ANXA13, ANXA2, ANXA5, AP1G1, APC, APCS, APOA1, APOA2, APOB, APOBEC3B, APOBEC3F, APOBEC3G, APOC3, APOE, APRT, AR, ARID2, ASAP1, ASAP2, ASCC3, ASL, ASS1, ATG5,
ATM, ATN1, ATOH8, ATP6AP1, ATP6V1E1, ATP8A2, AXIN1, BCAP31, BCHE, BCKDHB, BCL2, BCL6, BGLAP, BIRC5, BLNK, BMI1, BMS1, BRAP, BRD2, BRD4, CA12, CADM2, CALCR, CALD1, CALR,
CAP1, CASP3, CAT, CAV1, CAVIN2, CBLL2, CCL13, CCL2, CCL3L1, CCL4, CCL5, CCN2, CCNA2, CCND2, CCNG1, CCR5, CD14, CD1D, CD209, CD24, CD244, CD247, CD274, CD28, CD34,
CD40, CD58, CD59, CD80, CD9, CDA, CDC6, CDCA5, CDH1, CDH17, CDK14, CDK5R1, CDKN1A, CDKN1B, CDKN2A, CDKN2B, CDR3, CDSN, CEACAM5, CHKA, CHP1, CHUK, CIITA, CISH, CLDN18,
CLIP1, CLIP2, CLOCK, CLTC, CNTNAP2, COPS5, CREB1, CREB3L3, CREBBP, CRHR2, CRP, CRYZ, CSF2, CTAA1, CTHRC1, CTLA4, CTNNB1, CUL5, CXCL10, CXCL8, CXCR1, CXCR3, CYCSP38, CYP1A2, CYP27B1,
CYP2A6, CYP2C19, CYP2E1, CYP3A4, CYTOR, DBH-AS1, DCLK1, DCTN4, DCTN6, DDB1, DDB2, DDX3X, DEFB4A, DEFB4B, DEPDC5, DES, DGAT2, DHX15, DIO3, DKK1, DLC1, DLL1, DMBT1, DNA2, DNAJB1,
DNAJB4, DNALI1, DNLZ, DNM2, DNMT1, DNMT3A, DTX1, E2F1, EBI3, EBP, EGF, EGFR, EGR2, EGR3, EHMT2, EIF1, EIF2AK2, EIF3H, EIF4G2, ELK4, ENOSF1, EPCAM, EPHA1, EPHA3, EPHB6,
EPHX1, ERBB2, ERBB4, ERG, ERN1, ERVK-11, ERVK-12, ERVK-19, ERVK-20, ERVK-22, ERVK-6, ERVK-9, ERVW-1, ERVW-4, ESR1, ETS2, EXT1, F2, FABP1, FAS, FASLG, FASN, FBL, FCN2, FDX1,
FGF4, FGFR4, FGL2, FLNA, FLNB, FLT4, FN1, FOXM1, FOXP3, FTL, FTO, FURIN, FYB1, FZD7, G6PD, GABPA, GABRG3, GALNT10, GC, GCA, GCHFR, GCKR, GDE1, GEM, GFAP,
GFER, GFPT1, GGT1, GHRL, GLB1, GLI1, GNA12, GNLY, GOLM1, GORASP1, GOSR1, GP1BA, GPC3, GPI, GPSM3, GPT, GRIN2A, GSK3B, GSTK1, GSTM1, GSTM2, GSTO1, GSTP1, GSTT1, GTF2A1L,
GTF2H1, GUSB, GZMB, H2AX, HACD1, HAMP, HAVCR2, HBB, HBE1, HDAC1, HDAC3, HFE, HIF1A, HINT1, HIVEP2, HLA-A, HLA-B, HLA-C, HLA-DOA, HLA-DPA1, HLA-DPB1, HLA-DPB2, HLA-DQA2, HLA-DQB2, HLA-DRB1,
HLA-E, HLA-G, HMGB1, HMOX1, HNF1A, HNF4A, HOTAIR, HP, HPGDS, HPN, HPSE, HPSE2, HS3ST3B1, HSD17B8, HSF4, HSPA4, HSPA5, HSPA8, HSPD1, HSPG2, HYCC1, ICAM1, IFI27, IFNA1, IFNA13,
IFNA2, IFNAR1, IFNAR2, IFNB1, IFNG, IFNGR1, IFNGR2, IFNL1, IFNL3, IFNLR1, IGAN1, IGF1, IGF1R, IGF2, IGFBP7, IGHV1-3, IL10, IL10RB, IL12A, IL13, IL16, IL17A, IL17B, IL17D, IL17F,
IL18, IL18R1, IL1A, IL1B, IL1RN, IL2, IL20, IL21, IL22, IL23A, IL27, IL2RA, IL32, IL34, IL37, IL4, IL4R, IL6, IL6R, IL7R, ING5, INS, INSR, INSRR, IRF2,
IRF3, ISG15, ISG20, ITGA5, ITGAV, ITPR3, JAG1, JMJD6, JTB, JUN, KAT5, KCTD9, KHDRBS1, KIDINS220, KIF1B, KIR2DL3, KIR2DS1, KIR2DS2, KIR2DS3, KIR2DS5, KIR3DL1, KIR3DL2, KIT, KLF15, KLK10,
KLRB1, KLRC1, KLRC4-KLRK1, KLRD1, KLRG1, KLRK1, KMT2A, KMT2B, KMT2D, KRAS, KRT14, KRT19, KRT35, KRT8, KRT88P, LAMTOR5, LAPTM4B, LASP1, LEF1, LEP, LEPR, LGALS3, LGALS4, LGALS9, LINC01194,
LINC02571, LIX1, LMNA, LNPEP, LOC102724197, LOX, LOXL2, LTA, LTB, LTBR, MAGEA3, MAML3, MAP1LC3B, MAP4K4, MAPK1, MAPK14, MAPK8, MAT2A, MBL2, MBP, MCC, MCF2L, MDM2, MECP2, MGAT3,
MGMT, MHB, MICA, MIF, MIR100, MIR101-2, MIR106B, MIR122, MIR1231, MIR125A, MIR125B2, MIR126, MIR1275, MIR129-2, MIR130A, MIR132, MIR145, MIR1468, MIR146A, MIR148A, MIR152, MIR15B, MIR190A, MIR192, MIR193B,
MIR194-2, MIR204, MIR21, MIR210, MIR216A, MIR216B, MIR221, MIR222, MIR223, MIR224, MIR27A, MIR28, MIR29A, MIR30E, MIR323B, MIR338, MIR34B, MIR365A, MIR365B, MIR378A, MIR378I, MIR455, MIR4717, MIR602, MIR6881,
MIR7-3HG, MIR885, MIR9-1HG, MIR96, MIR99A, MIRLET7C, MMP14, MMP2, MMP3, MMP8, MMP9, MMRN1, MNAT1, MOG, MRPL28, MRPS30, MSR1, MSRA, MT-CO2, MT-CO3, MTA1, MTDH, MTHFR, MTOR, MTPAP,
MTTP, MUL1, MVK, MX1, MYC, MYD88, MYDGF, MYMX, MYOM2, NANOG, NAT1, NAT2, NCAM1, NCR1, NDUFB2, NEDD4, NFE2L2, NFKB1, NFKBIA, NOTCH1, NOTCH4, NPC1, NPM1, NQO1, NR0B2,
NR1H4, NR1I2, NR2F1, NR4A1, NR5A2, NRF1, NRSN1, NUP214, NUP62, NUP88, NXF1, NXT1, OCA2, OGG1, OPN1SW, P4HA2, PAEP, PAK1, PAK4, PAPOLA, PAPSS1, PARP1, PCDH10, PCNA, PDAP1,
PDCD1, PDCD5, PDIK1L, PDLIM5, PDSS1, PEDS1, PEDS1-UBE2V1, PELI1, PER2, PGF, PIGR, PIN1, PINX1, PLAAT4, PLAU, PLK1, PLSCR1, PML, PMS2, PNO1, PNPLA3, PNRC1, POLR1H, POLR1HASP, POMC,
POTEF, POU5F1, PPARA, PPARG, PPARGC1A, PPP1R13B, PPP1R13L, PPP2CA, PRDM6, PRF1, PRH1, PRH2, PRKAA1, PRKCSH, PRKN, PRMT5, PROM1, PSAP, PSMA1, PSMA3, PSMB6, PSMB8, PSMD10, PSMD8, PSMD9,
PTBP1, PTEN, PTGES, PTGS2, PTH, PTK2, PTK2B, PTP4A3, PTPN3, PTPRH, RA10, RAB18, RAB5A, RAB7A, RAB7B, RAC1, RAD52, RAF1, RAG2, RARB, RASSF1, RBFOX1, RBM39, RBM45, RBMS3,
RCOR3, RECQL4, REG3A, RELA, REXO1L1P, RFX1, RIGI, RING1, RIPK1, RNASE3, ROBO3, RORA, RPS15A, RREB1, RSF1, RXRA, S100A4, S100A6, SALL4, SAMD9L, SARNP, SCLT1, SEC14L2, SELE, SEMA6A,
SERPINA1, SERPINA13P, SERPINB3, SERPINB4, SERPINB6, SERPIND1, SERPINE1, SERPINE2, SETDB1, SFRP1, SFRP5, SH2D1A, SIAH1, SIRT1, SIRT7, SIX6, SKP2, SLC10A1, SLC12A9, SLC14A2, SLC17A5, SLC25A3, SLC26A5, SLC38A3, SLC38A6,
SLC3A2, SLC6A2, SLC6A8, SLCO6A1, SMAD3, SMAD4, SMARCA1, SMARCA5, SMARCE1, SMC5, SMOC1, SMR3B, SNAI1, SNORA73A, SOAT1, SOCS1, SOCS3, SORBS1, SP1, SP110, SPARCL1, SPEN, SPHK1, SPIN1, SPINK1,
SPP1, SQSTM1, SRC, SREBF1, SRPK1, SRPK2, SRRM2, SRSF4, SRY, SSB, SSRP1, STAT1, STAT3, STAT4, STEAP4, STING1, STMN1, SUB1, SUZ12, SYT1, TAP1, TAP2, TAT, TBC1D9, TBK1,
TBP, TBX21, TCF19, TDG, TDP2, TERF1, TERT, TET2, TFPI, TFRC, TGFA, TGFB1, TGFBI, THBS1, THRA, TIA1, TIAM1, TICAM2, TIPARP, TIPE2, TLR2, TLR3, TLR4, TLR5, TLR7,
TLR8, TLR9, TMED2, TMED5, TMED7, TMED7-TICAM2, TMPRSS11D, TNF, TNFAIP1, TNFRSF12A, TNFRSF1A, TNFRSF9, TNFSF10, TNFSF4, TP53, TP53BP1, TP53BP2, TPPP, TRBV20OR9-2, TSC1, TSC2, TUFM, TUSC2, UAP1, UBD,
UBE2L3, UBE2Q1, UBE2V1, UGT1A7, UHRF2, UPK3B, URGCP, URI1, USE1, USO1, USP18, UTS2R, VBP1, VDR, VIM, VTN, VWCE, WNK1, WNT1, WNT5A, XAF1, XPO1, XPO4, XPR1, XRCC1,
XRCC5, XRCC6P5, YDJC, YY1, ZC3HAV1, ZFP36, ZMYM2, ZNF253, ZNF436, ZNF569, ZNF629, ZNF763, ZNRD2

Gene set: Hepatitis B
